# G91365ZQ

Organism: Homo sapiens
Source: Enrichr library GlyGen Glycosylated Proteins 2022
Set type: proteins carrying a glycan
Resource: https://www.glygen.org/

Genes (17):
- AFP (alpha fetoprotein)
- APCS (amyloid P component, serum)
- CGA (glycoprotein hormones, alpha polypeptide)
- F10 (coagulation factor X)
- F2 (coagulation factor II, thrombin)
- FGA (fibrinogen alpha chain)
- FGB (fibrinogen beta chain)
- FGG (fibrinogen gamma chain)
- FN1 (fibronectin 1)
- ITGA5 (integrin subunit alpha 5)
- ITGB1 (integrin subunit beta 1)
- JCHAIN (joining chain of multimeric IgA and IgM)
- LHB (luteinizing hormone subunit beta)
- PLG (plasminogen)
- TF (transferrin)
- UMOD (uromodulin)
- VTN (vitronectin)
